# CEBPG (CCAAT enhancer binding protein gamma)

Organism: Homo sapiens
Source: ChEA3, Enrichr query co-occurrence library
Content: the 300 genes that most often appear with the factor in gene lists submitted for enrichment analysis

Co-occurring genes (297):
DDIT4, ASNS, TRIB3, DDIT3, MTHFD2, CEBPB, BHLHE40, NCOA3, ATF3, EGR1, PSAT1, ATF4, VEGFA, JUN, CHAC1, HERPUD1, NFIL3, PRNP, HOOK2, CDKN1A, GARS1, SLC3A2, GDF15, VSIG2, IFRD1,
GADD45A, SLC7A5, DDR2, FOS, EPRS1, PPP1R15A, PCK2, XBP1P1, SLC7A11, PHGDH, KLF4, KLF6, SLC7A1, MYC, SARS2, SESN2, TXNIP, BTG1, JUNB, NUPR1, HSPA5, AARS1, PMAIP1, GPT2, STC2,
NIBAN1, DUSP6, ERRFI1, TSC22D3, EIF4EBP1, DUSP12, HMOX1, SHMT2, EIF1, SLC38A2, SLC1A5, PDPK1, NAMPT, ARHGEF2, CTDSP2, SOX4, FTH1, SLC1A4, ITM2C, CLIC4, WARS1, LRIG1, HSPH1, XPOT, YARS1,
SGK1, BTG2, FOSL2, TARS1, CARS1, AURKB, INSIG1, SLC38A1, ID2, CEBPA, DUSP5, IRF1, HSPA8, CCND1, MARS1, TRIB1, POLR1G, MAFF, SERPINB8, PXDN, ID1, JDP2, TRAF3, HSPA9, GADD45B,
SQSTM1, ZFP36L1, SLC25A21, IER3, LONP1, RGS2, JUND, RND3, CD44, GOLT1A, HSPD1, HSP90AA1, CITED2, NDRG1, KLF10, DNPEP, NFKBIA, ETS2, CD55, PKN1, PHLDA1, ID3, DNAJB9, BCL6, STAT3,
HOOK1, MRPS12, STAT1, NFE2L2, DPYSL2, RHOB, IRS2, ZFP36, IARS1, TGIF1, PTP4A1, SLC20A1, PFKFB3, UPP1, CCN1, TNFAIP3, SLC2A1, CSTB, TFRC, ATF5, IRF2BP2, KLHL24, RRM2, MAP1LC3B, H1-0,
CCN2, GNPDA1, MXD1, NR3C1, CCND2, EIF2S2, PCDHB16, FADS1, TNFRSF12A, HMGCS1, IVNS1ABP, HMGB2, KLF9, MKNK2, FEM1C, VIM, NARS1, ETS1, CELSR1, S100A10, ADM, DLEC1, TIPARP, EIF5, EFNA2,
MT2A, MRPS7, TXNRD1, MXI1, ACTB, BCAT1, TOP2A, SMAD7, DDX21, FANCA, SMAD3, GTPBP4, GATD3, CEBPD, POLR1B, ASS1, DNAJA1, GRB10, FOSL1, HHAT, SLC6A9, NFE2L1, SDC4, MCL1, VLDLR,
SOAT2, THBS1, PLK2, OSER1, HIF1A, ICAM1, EGR2, CHEK2, DNAJB1, EPAS1, SQLE, IL6ST, ANXA1, MCM6, SLC22A5, B2M, FLNB, LDHA, CPEB4, SMIM29, SERPINE1, SOD2, PPIF, PTP4A3, FOXO1,
FOXO3, HMGA1, LMO4, PRC1, NFKB1, ZMIZ1, LITAF, CCNG2, MLF2, LMNB1, HBEGF, IER5, MAFB, HSP90AB1, FEN1, SERPINE2, DHRS3, HSPB1, KLF13, GADD45G, ARRDC3, LDLR, MAT2A, ETV5, HSPE1,
PLPP3, PLAU, FKBP5, ZFP36L2, PMEPA1, HSP90B1, IER2, WSB1, SRCAP, ABCA1, JAG1, PIK3R1, FABP5P1, DUSP4, MSMO1, STIP1, CCNA2, GCLM, EZR, FOSB, PRKCSH, ANXA2, CDK1, CCL2, NRIP1,
GFPT1, COLEC11, ENO1, SOCS2, IGFBP3, SRXN1, MELTF, KIF11, TUBB2A, NR4A2, CDKN1B, EZH2, CKS2, UGCG, TMPO, RUNX1, PSPH, PLPPR3, ANXA3, CREB5, DNMT1, ACTN1
